Structure: ABalapaappap
Species: Caenorhabditis elegans
Database: WormBase anatomy annotations
Description: embryonic cell
Identifier: WBbt:0005856
Parent terms: is a apoptotic cell; is a embryonic cell

Genes expressed here (3):
- egl-18 (Putative transcription factor egl-18): WBPaper00004833
- elt-6 (Transcription factor elt-6): WBPaper00004833
- hcp-3 (Histone H3-like centromeric protein hcp-3): uncertain, WBPaper00005281
